# positive regulation of phagocytosis (GO:0050766)

Organism: Mus musculus
Source: miEAA, GO Annotations indirect mature

microRNAs (92):
mmu-let-7b-5p mmu-miR-1188-5p mmu-miR-1191a mmu-miR-122-5p mmu-miR-124-3p mmu-miR-125a-5p mmu-miR-125b-5p mmu-miR-127-3p mmu-miR-139-5p mmu-miR-146a-5p mmu-miR-148a-3p mmu-miR-149-5p mmu-miR-181a-5p mmu-miR-1912-3p mmu-miR-1934-5p mmu-miR-199a-5p mmu-miR-19a-3p mmu-miR-19b-3p mmu-miR-1b-5p mmu-miR-202-3p mmu-miR-223-3p mmu-miR-224-5p mmu-miR-24-3p mmu-miR-26a-5p mmu-miR-290a-5p
mmu-miR-291a-5p mmu-miR-291b-5p mmu-miR-292a-5p mmu-miR-296-3p mmu-miR-297a-5p mmu-miR-297b-3p mmu-miR-297b-5p mmu-miR-297c-5p mmu-miR-298-5p mmu-miR-301b-3p mmu-miR-3074-1-3p mmu-miR-3087-3p mmu-miR-3097-3p mmu-miR-30e-5p mmu-miR-3110-5p mmu-miR-323-5p mmu-miR-324-3p mmu-miR-329-3p mmu-miR-335-3p mmu-miR-342-3p mmu-miR-344d-3p mmu-miR-344e-3p mmu-miR-3470b mmu-miR-3473d mmu-miR-34a-5p
mmu-miR-34b-5p mmu-miR-351-5p mmu-miR-362-3p mmu-miR-377-3p mmu-miR-410-3p mmu-miR-425-5p mmu-miR-455-5p mmu-miR-466a-3p mmu-miR-466b-3p mmu-miR-466c-3p mmu-miR-466d-3p mmu-miR-466d-5p mmu-miR-466e-3p mmu-miR-466h-5p mmu-miR-466i-3p mmu-miR-466i-5p mmu-miR-466j mmu-miR-466k mmu-miR-466l-5p mmu-miR-466m-3p mmu-miR-466m-5p mmu-miR-466n-5p mmu-miR-466o-3p mmu-miR-466p-3p mmu-miR-467g
mmu-miR-5098 mmu-miR-5101 mmu-miR-511-3p mmu-miR-5125 mmu-miR-5135 mmu-miR-542-3p mmu-miR-669a-3-3p mmu-miR-669a-3p mmu-miR-669m-5p mmu-miR-669o-3p mmu-miR-674-5p mmu-miR-698-3p mmu-miR-717 mmu-miR-758-3p mmu-miR-7a-5p mmu-miR-804 mmu-miR-9-5p
